Organism: Macaca mulatta
Source: Gene Ontology annotations
Aspect: biological process
Evidence codes: IBA biological aspect of ancestor; IEA electronic annotation

Genes annotated directly (5):
- A0A5F8ALR5: involved in, IBA
- DUSP19 (dual specificity phosphatase 19): involved in, IBA
- IGF1R (insulin like growth factor 1 receptor): involved in, IBA; IEA
- MDFI (MyoD family inhibitor): involved in, IBA
- MDFIC (MyoD family inhibitor domain containing): involved in, IBA; IEA

Genes annotated directly: involved in, IEA (12):
EPHB1, TRAF2, COPS5, RAP2A, PHLPP1, SH3RF2, MAPK8IP1, F2RL1, MINK1, MAPK8IP2, TNIK, MAP4K4

Further genes annotated to more specific terms (89):
- A0A5F8AGB5
- AGER (advanced glycosylation end-product specific receptor)
- AIDA (axin interactor, dorsalization associated)
- APP (amyloid beta precursor protein)
- AXIN1 (axin 1)
- BIRC7 (baculoviral IAP repeat containing 7)
- CCL19 (C-C motif chemokine ligand 19)
- CCL21 (C-C motif chemokine ligand 21)
- CCN2 (cellular communication network factor 2)
- CYLD (CYLD lysine 63 deubiquitinase)
- DAB2IP (DAB2 interacting protein)
- DACT1 (dishevelled binding antagonist of beta catenin 1)
- DKK1 (dickkopf WNT signaling pathway inhibitor 1)
- DUSP10 (dual specificity phosphatase 10)
- DUSP22 (dual specificity phosphatase 22)
- DVL2 (dishevelled segment polarity protein 2)
- DVL3 (dishevelled segment polarity protein 3)
- EDA2R (ectodysplasin A2 receptor)
- EDAR (ectodysplasin A receptor)
- EDN1 (endothelin 1)
- EPHA4 (EPH receptor A4)
- ERBB2 (erb-b2 receptor tyrosine kinase 2)
- ERBB3 (erb-b2 receptor tyrosine kinase 3)
- ERN1 (endoplasmic reticulum to nucleus signaling 1)
- ERN2 (endoplasmic reticulum to nucleus signaling 2)
- FGF19 (fibroblast growth factor 19)
- FKTN (fukutin)
- FLT4 (fms related receptor tyrosine kinase 4)
- FZD10 (frizzled class receptor 10)
- GADD45A (growth arrest and DNA damage inducible alpha)
- GADD45B (growth arrest and DNA damage inducible beta)
- GADD45G (growth arrest and DNA damage inducible gamma)
- GPS2 (G protein pathway suppressor 2)
- GSTP1 (glutathione S-transferase pi 1)
- HDAC3 (histone deacetylase 3)
- HIPK2 (homeodomain interacting protein kinase 2)
- HRAS (HRas proto-oncogene, GTPase)
- ITCH (itchy E3 ubiquitin protein ligase)
- KLHL31 (kelch like family member 31)
- LTBR (lymphotoxin beta receptor)
- MAP3K10 (mitogen-activated protein kinase kinase kinase 10)
- MAP3K11 (mitogen-activated protein kinase kinase kinase 11)
- MAP3K5 (mitogen-activated protein kinase kinase kinase 5)
- MAP4K2 (mitogen-activated protein kinase kinase kinase kinase 2)
- MAPKBP1 (mitogen-activated protein kinase binding protein 1)
- MBIP (MAP3K12 binding inhibitory protein 1)
- MECOM (MDS1 and EVI1 complex locus)
- MEN1 (menin 1)
- MFHAS1 (multifunctional ROCO family signaling regulator 1)
- MYOC (myocilin)
- NAIP (NLR family apoptosis inhibitory protein)
- NCOR1 (nuclear receptor corepressor 1)
- NR2C2 (nuclear receptor subfamily 2 group C member 2)
- NRK (Nik related kinase)
- PJA2 (praja ring finger ubiquitin ligase 2)
- PLCB1 (phospholipase C beta 1)
- PRMT1 (protein arginine methyltransferase 1)
- PTK2B (protein tyrosine kinase 2 beta)
- PYCARD (PYD and CARD domain containing)
- RASSF2 (Ras association domain family member 2)
- RGS2 (regulator of G protein signaling 2)
- RIPK1 (receptor interacting serine/threonine kinase 1)
- RNF13 (ring finger protein 13)
- SERPINF2 (serpin family F member 2)
- SH3RF1 (SH3 domain containing ring finger 1)
- SH3RF3 (SH3 domain containing ring finger 3)
- SLAMF1 (signaling lymphocytic activation molecule family member 1)
- TAOK1 (TAO kinase 1)
- TAOK2 (TAO kinase 2)
- TAOK3 (TAO kinase 3)
- TIRAP (TIR domain containing adaptor protein)
- TLR3 (toll like receptor 3)
- TLR9 (toll like receptor 9)
- TNF (tumor necrosis factor)
- TNFRSF11A (TNF receptor superfamily member 11a)
- TNFRSF19 (TNF receptor superfamily member 19)
- TPD52L1 (TPD52 like 1)
- TRAF4 (TNF receptor associated factor 4)
- TRAF6 (TNF receptor associated factor 6)
- TRIB1 (tribbles pseudokinase 1)
- TRPV4 (transient receptor potential cation channel subfamily V member 4)
- UNC5CL (unc-5 family C-terminal like)
- WNT16 (Wnt family member 16)
- WNT5A (Wnt family member 5A)
- WNT7A (Wnt family member 7A)
- WNT7B (Wnt family member 7B)
- XIAP (X-linked inhibitor of apoptosis)
- ZMYND11 (zinc finger MYND-type containing 11)
- ZNF622 (zinc finger protein 622)

GO term: regulation of JNK cascade
Any process that modulates the frequency, rate or extent of signal transduction mediated by the JNK cascade.
Identifier: GO:0046328
Parent terms: is a regulation of MAPK cascade
Regulates: regulates JNK cascade
Child terms with annotated genes: negative regulation of JNK cascade (20); positive regulation of JNK cascade (76)
